folic acid:proton symporter activity
Canis lupus familiaris, Gene Ontology annotations

Enables the transfer of a solute or solutes from one side of a membrane to the other according to the reaction: folic acid(out) + H+(out) = folic acid(in) + H+(in). The main folic acid symporter is the Proton-Coupled Folate Transporter (PCFT/SLC46A1), which has similar affinity for transport of reduced folates (5-methyl THF, 5-formyl THF) and folic acid.

Identifier: GO:0140211
Parent terms: is a folic acid transmembrane transporter activity; is a solute:proton symporter activity
Aspect: molecular function
Evidence codes: IEA electronic annotation

Genes annotated directly (1):
- SLC46A1 (solute carrier family 46 member 1): enables, IEA
